CTD Gene-Chemical Interactions
Organism: Homo sapiens
Source: Harmonizome
Chemical-gene interactions curated from literature

iopromide: EDN1, NOS2
  A dicarboxylic acid diamide that consists of N-methylisophthalamide bearing three iodo substituents at positions 2, 4 and 6, a methoxyacetyl substituent at position 5 and two 2,3-dihydroxypropyl groups attached to the amide nitrogens. A water soluble x-ray contrast agent for intravascular administration. (Chemical Entities of Biological Interest Ontology, CHEBI_63578)
spiruchostatin A: BID, CASP3, CASP8
myxothiazol: EPAS1, NFAT5, P2RX2, PRKCE, TNF, UCP2
  A 2,4'-bi-1,3-thiazole substituted at the 4-position with a (1E,3S,4R,5E)-7-amino-3,5-dimethoxy-4-methyl-7-oxohepta-1,5-dien-1-yl] group and at the 2'-position with a (2S,3E,5E)-7-methylocta-3,5-dien-2-yl group. It is an inhibitor of coenzyme Q - cytochrome c reductase. (Chemical Entities of Biological Interest Ontology, CHEBI_25461)
L 703606: TAC1
2-oxohexyl isothiocyanate: AHR, CYP1A1, CYP1A2
N-3-benzylnirvanol: CYP2C19
3-methylsydnone-5-nitrosimine: NOS2
prophalan: PEPD
thymeleatoxin: ABCB11, PRKCA, PRKCB, PRKCD, PRKD1
2-heptanone: GSTP1
Allantoin: XDH
  An imidazolidine-2,4-dione that is 5-aminohydantoin in which a carbamoyl group is attached to the exocyclic nitrogen. (Chemical Entities of Biological Interest Ontology, CHEBI_15676)
Benzoxazines: PGR
WHI P131: JAK3
forsythoside B: BACH1, HMOX1, NFE2L2
Chlorates: PAPSS1
  Any salt that has chlorate, [ClO3](-), as the anionic component. (Chemical Entities of Biological Interest Ontology, CHEBI_23109)
GW280264X: IFNG, SDC1, SDC4, TNF
NCQ 344: CASP3, CASP7, CASP9
tagatose: CCL2
  A ketohexose used as a functional sweetener. (Chemical Entities of Biological Interest Ontology, CHEBI_33954)
chlorin e6: SLCO1B1
benzimidazolone: NPY5R, PGR
glycylsarcosine: SLC15A1, SLC15A2
Ro4368554: FOS, HTR6
indomethacin phenethylamide: CYP2D6, CYP3A4, PTGS2
Tolnaftate: GSTP1, IL4, IL5
polaprezinc: CASP3, HSPA1A, HSPA1B
valdecoxib: CA2, CA3, PTGS2, SLC22A2
Meclofenoxate: HK1
chalcone epoxide: EPHX1
U 40481: GCG
fumagillin: METAP1, METAP2, TERT, YWHAG
  A meroterpenoid resulting from the formal condensation of the hydroxy group of fumagillol with the carboxylic acid group of (all-E)-deca-2,4,6,8-tetraenedioic acid. Originally isolated from the fungus Aspergillus fumigatus, it is used for the control of Nosema infection in honey bees. (Chemical Entities of Biological Interest Ontology, CHEBI_48635)
